# GO0050885 neuromuscular process controlling balance

Organism: Mus musculus
Source: miEAA, miRWalk GO mature

microRNAs (30):
mmu-let-7b-5p, mmu-miR-122-5p, mmu-miR-124-3p, mmu-miR-128-3p, mmu-miR-135a-5p, mmu-miR-136-5p, mmu-miR-149-5p, mmu-miR-15a-5p, mmu-miR-16-5p, mmu-miR-17-5p, mmu-miR-181a-5p, mmu-miR-190a-5p, mmu-miR-19b-3p, mmu-miR-20a-5p, mmu-miR-214-3p, mmu-miR-223-3p, mmu-miR-23a-3p, mmu-miR-24-3p, mmu-miR-26a-5p, mmu-miR-301b-3p, mmu-miR-30e-5p, mmu-miR-324-3p, mmu-miR-340-5p, mmu-miR-34b-5p, mmu-miR-425-5p,
mmu-miR-451a, mmu-miR-541-5p, mmu-miR-758-3p, mmu-miR-7b-5p, mmu-miR-9-5p
